# esophageal atresia

Organism: Homo sapiens
Source: Harmonizome dataset HPO Gene-Disease Associations
Set type: phenotype
Association: gene-phenotype associations by mapping disease genes to disease phenotypes
Measurement: association by data aggregation

Genes (11):
- RMRP (RNA component of mitochondrial RNA processing endoribonuclease)
- FGFR2 (fibroblast growth factor receptor 2)
- MYCN (MYCN proto-oncogene, bHLH transcription factor)
- ITGB4 (integrin subunit beta 4)
- SEMA3E (semaphorin 3E)
- ERCC4 (ERCC excision repair 4, endonuclease catalytic subunit)
- HOXD13 (homeobox D13)
- CHD7 (chromodomain helicase DNA binding protein 7)
- EFTUD2 (elongation factor Tu GTP binding domain containing 2)
- SOX2 (SRY-box transcription factor 2)
- ITGA6 (integrin subunit alpha 6)

Link: http://compbio.charite.de/hpoweb/showterm?id=HP:0002032
